# interleukin-1 receptor activity (GO:0004908)

Organism: Homo sapiens
Source: miEAA, GO Annotations indirect mature

microRNAs (25):
hsa-miR-124-3p, hsa-miR-375-3p, hsa-miR-591, hsa-miR-4267, hsa-miR-4301, hsa-miR-6862-3p, hsa-miR-361-3p, hsa-miR-6511b-3p, hsa-miR-26b-5p, hsa-miR-215-5p, hsa-miR-197-3p, hsa-miR-192-5p, hsa-miR-204-5p, hsa-miR-1229-3p, hsa-miR-181d-3p, hsa-miR-1228-3p, hsa-miR-494-3p, hsa-miR-146b-5p, hsa-miR-146a-5p, hsa-miR-500b-3p, hsa-miR-510-3p, hsa-miR-6511a-3p, hsa-miR-6784-3p, hsa-miR-4635, hsa-miR-548c-3p
